# B cells, Lung

Organism: Mus musculus
Source: singleCellBase
Tissue: Lung

Markers, PMID 30318149 (1):
Cd19

Markers, PMID 31391335 (2):
- Cd19 (CD19 antigen)
- Cd79

Markers, PMID 31754020 (3):
Cd19, Cd22, Cd79a

Markers, PMID 31883968 (1):
- Cd19 (CD19 antigen)

Markers, PMID 32101596 (2):
- Cd79a (CD79A antigen (immunoglobulin-associated alpha))
- Cd19 (CD19 antigen)

Markers, PMID 32317643 (1):
Cd19

Markers, PMID 32461220 (1):
- Cd79a (CD79A antigen (immunoglobulin-associated alpha))

Markers, PMID 32473656 (7):
- Cd19 (CD19 antigen)
- Cd22 (CD22 antigen)
- Cd79a (CD79A antigen (immunoglobulin-associated alpha))
- Cd79b (CD79B antigen)
- Fcer2a (Fc receptor, IgE, low affinity II, alpha polypeptide)
- Fcmr (Fc fragment of IgM receptor)
- Pax5 (paired box 5)

Markers, PMID 32855420 (1):
- Ms4a1 (membrane-spanning 4-domains, subfamily A, member 1)

Markers, PMID 32977837 (4):
Cd19 Cd79a Cd79b Ms4a1

Markers, PMID 33357452 (2):
- Cd19 (CD19 antigen)
- Tnfrsf17 (tumor necrosis factor receptor superfamily, member 17)

Subtypes: Plasma B cells
Papers: Lung Single-Cell Signaling Interaction Map Reveals Basophil Role in Macrophage Imprinting | High-dimensional analysis reveals a pathogenic role of inflammatory monocytes in experimental diffuse alveolar hemorrhage | Murine single-cell RNA-seq reveals cell-identity- and tissue-specific trajectories of aging | CDK7 Inhibition Potentiates Genome Instability Triggering Anti-Tumor Immunity in Small Cell Lung Cancer | Two waves of pro-inflammatory factors are released during the influenza A virus (IAV)- driven pulmonary immunopathogenesis
